nephron epithelium morphogenesis
Rattus norvegicus, Gene Ontology annotations

The process in which the anatomical structures of the nephron epithelium are generated and organized. The nephron epithelium is a tissue that covers the surface of a nephron.

Identifier: GO:0072088
Parent terms: is a morphogenesis of an epithelium; part of nephron epithelium development; part of nephron morphogenesis
Child terms with annotated genes: renal vesicle morphogenesis (12); nephron tubule morphogenesis (79)
Aspect: biological process
Evidence codes: IEA electronic annotation

Genes annotated directly (2):
- Six1 (SIX homeobox 1): involved in, IEA
- Six2 (SIX homeobox 2): involved in, IEA

Further genes annotated to more specific terms (79):
- Adamts16 (ADAM metallopeptidase with thrombospondin type 1 motif, 16)
- Agt (angiotensinogen)
- Bcl2 (BCL2, apoptosis regulator)
- Bmp2 (bone morphogenetic protein 2)
- Bmp4 (bone morphogenetic protein 4)
- Cd44 (CD44 molecule)
- Cited1 (Cbp/p300 interacting transactivator with ED-rich tail 1)
- Commd5 (COMM domain containing 5)
- Ctnnb1 (catenin beta 1)
- Ctnnbip1 (catenin, beta-interacting protein 1)
- Ctns (cystinosin, lysosomal cystine transporter)
- Dchs1 (dachsous cadherin-related 1)
- Dchs2 (dachsous cadherin-related 2)
- Dlg1 (discs large MAGUK scaffold protein 1)
- Dspp (dentin sialophosphoprotein)
- Eya1 (EYA transcriptional coactivator and phosphatase 1)
- Fat4 (FAT atypical cadherin 4)
- Fgf1 (fibroblast growth factor 1)
- Fgf2 (fibroblast growth factor 2)
- Fgf8 (fibroblast growth factor 8)
- Fmn1 (formin 1)
- Foxd1 (forkhead box D1)
- Gata3 (GATA binding protein 3)
- Gdnf (glial cell derived neurotrophic factor)
- Gli3 (GLI family zinc finger 3)
- Gpc3 (glypican 3)
- Greb1l (GREB1 like retinoic acid receptor coactivator)
- Grem1 (gremlin 1, DAN family BMP antagonist)
- Gzf1 (GDNF-inducible zinc finger protein 1)
- Hes1 (hes family bHLH transcription factor 1)
- Hes5 (hes family bHLH transcription factor 5)
- Hey1 (hes-related family bHLH transcription factor with YRPW motif 1)
- Hnf1b (HNF1 homeobox B)
- Hoxa11 (homeobox A11)
- Hoxd11 (homeobox D11)
- Hs2st1 (heparan sulfate 2-O-sulfotransferase 1)
- Hs3st3a1 (heparan sulfate-glucosamine 3-sulfotransferase 3A1)
- Hs3st3b1 (heparan sulfate-glucosamine 3-sulfotransferase 3B1)
- Ilk (integrin-linked kinase)
- Irx1 (iroquois homeobox 1)
- Irx2 (iroquois homeobox 2)
- Irx3 (iroquois homeobox 3)
- Kif26b (kinesin family member 26B)
- Klhl3 (kelch-like family member 3)
- Lama5 (laminin subunit alpha 5)
- Lgr4 (leucine-rich repeat-containing G protein-coupled receptor 4)
- Lhx1 (LIM homeobox 1)
- Lzts2 (leucine zipper tumor suppressor 2)
- Mir216a (microRNA 216a)
- Mir216b (microRNA 216b)
- Mir217 (microRNA 217)
- Myc (MYC proto-oncogene, bHLH transcription factor)
- Nog (noggin)
- Npnt (nephronectin)
- Osr1 (odd-skipped related transcription factor 1)
- Pax2 (paired box 2)
- Pax8 (paired box 8)
- Pbx1 (PBX homeobox 1)
- Pgf (placental growth factor)
- Pkd1 (polycystin 1, transient receptor potential channel interacting)
- Pspn (persephin)
- Ptch1 (patched 1)
- Sall1 (spalt-like transcription factor 1)
- Shh (sonic hedgehog signaling molecule)
- Smad4 (SMAD family member 4)
- Smo (smoothened, frizzled class receptor)
- Sox8 (SRY-box transcription factor 8)
- Sox9 (SRY-box transcription factor 9)
- Tacstd2 (tumor-associated calcium signal transducer 2)
- Tcf21 (transcription factor 21)
- Timeless (timeless circadian regulator)
- Tmem59l (transmembrane protein 59-like)
- Wnk4 (WNK lysine deficient protein kinase 4)
- Wnt1 (Wnt family member 1)
- Wnt11 (Wnt family member 11)
- Wnt4 (Wnt family member 4)
- Wnt6 (Wnt family member 6)
- Wnt9b (Wnt family member 9B)
- Wt1 (WT1 transcription factor)
